Organism: Mus musculus
Source: Gene Ontology annotations
Aspect: molecular function
Evidence codes: EXP inferred from experiment; IBA biological aspect of ancestor; IDA direct assay; IEA electronic annotation; ISO sequence orthology

Genes annotated directly (1):
- Tpmt: enables, EXP PMID:18484748; IDA PMID:9539138; IEA; IBA; 1 more

GO term: thiopurine S-methyltransferase activity
Catalysis of the reaction: S-adenosyl-L-methionine + a thiopurine = S-adenosyl-L-homocysteine + a thiopurine S-methylether.
Identifier: GO:0008119
Parent terms: is a S-methyltransferase activity; is a S-adenosylmethionine-dependent methyltransferase activity
